GO term: selenotransferase activity
Species: Gallus gallus
Database: Gene Ontology annotations
Description: Catalysis of the transfer of a selenium-containing group from one compound (donor) to another (acceptor).
Identifier: GO:0016785
Synonyms: transferase activity, transferring selenium-containing groups
Parent terms: is a transferase activity
Child terms with annotated genes: O-phosphoseryl-tRNA(Sec) selenium transferase activity (1)
Aspect: molecular function
Evidence codes: IEA electronic annotation

Genes annotated directly (1):
- SEPSECS (Sep (O-phosphoserine) tRNA:Sec (selenocysteine) tRNA synthase): enables, IEA
